Organism: Homo sapiens
Source: ENCORI (starBase), predicted sites supported by Argonaute CLIP-seq

Targets (2032):
METTL14, IRF9, MAP3K3, MAML1, XPO6, C3orf52, CD99L2, PDPN, ETNK1, CDC37L1, UBE3C, SATB2, GIMAP8, ACVR2B, ZNF626, FBXO45, G3BP1, OTUD1, SNX16, PTP4A2, TIGAR, RDH11, ARL1, RICTOR, MAPRE1,
DYNC1LI2, ELOA, BTBD10, GNPDA2, C5, RPRD1B, KHK, TLR7, ZNF717, COMMD6, ATP1B3, XRRA1, MBD5, CITED2, CCNG2, ATF7, CEP57, RAB8A, PRPF4, BUD23, CNOT4, MEX3B, PHTF2, ZNF484, EEIG1,
SLC25A39, ZNF106, INPP5F, GIMAP5, BTF3L4, GNPTAB, GMCL1, TEAD1, HP1BP3, RABGAP1, PAK2, THAP2, PTPRD, EXOC8, PPP4R3B, ESR1, PKMYT1, FZD6, ZBED6, MAN1C1, MAP3K12, ELK4, ST3GAL2, CD164, AC093884.1,
PTPDC1, ARIH1, WDFY3, ZNF791, POLK, PHACTR2, MIMS1, TIMP2, GADD45B, KIF14, AKTIP, SMIM12, RNF38, RIC8A, EHD4, TSC1, GDF11, MTMR3, NCAPG2, LCOR, CNOT9, CYB5B, UQCC6, CHERP, CAMK2D,
SCML2, HOOK3, IPO8, KLHDC10, SESN2, SSX2IP, GEN1, SECISBP2L, CMTR2, HSD17B7, ZNF239, NKIRAS1, SPATS2, NBEAL2, CNOT6L, ABHD10, ATG101, CCNY, FILIP1L, HEG1, FZD3, RAP2C, TMEM168, SRPK1, ZNFX1,
PPP1R15B, GCNT3, ARHGAP29, DYNLT1, USP24, PGRMC1, SPRY4, SYBU, IFNLR1, DUSP3, EZH2, SHMT2, RUNDC1, ADAR, SLC30A10, HECA, SGTB, GIGYF1, COMMD7, ADAM9, ACVRL1, ETF1, PIGK, MDFIC, LATS2,
LNPEP, SNIP1, ACTR10, CTH, HSPA8, TNRC6A, SAMTOR, COL4A2, YIPF4, SELENOI, DICER1, RAD18, ZFHX4, NAA40, PRRG1, PALS1, TET3, SLC33A1, HSPA13, UCHL1, REPIN1, CAMTA2, CTSS, CRK, RSBN1,
APCDD1, RBBP9, FOXK2, AMOTL1, KLHL28, TXNIP, SLC41A1, RPL27A, GPAM, ATM, MXD1, PIK3R1, SET, SQSTM1, MLLT10, RPP14, ZFP36L2, ZNF827, TRIP11, CREB1, PPP4R1, PRKAB2, TCAIM, ABCA1, TBL1XR1,
TAX1BP1, PGM5, SLC17A7, LARP4B, NUDT11, LHFPL2, IGHMBP2, PCDHAC1, PHACTR4, SACS, AGO1, PDS5A, CEBPZOS, GTPBP4, SMG1, GLO1, TCF7L1, BDKRB2, ARFGEF3, ERBB3, MTUS1, NR4A2, LUC7L2, PHF23, FASTK,
ERBIN, ZNF543, WASF2, DENND10, COX10, NAA30, TUFM, RNASEL, UBE2B, DAB2, OTUD7B, SFMBT1, BNIP2, POU2F1, SUGP2, SRSF7, CARD8, RGMB, IQGAP1, PHF2, NDUFAF3, HNRNPUL1, FBXO10, SLC38A1, MRTFB,
ROCK2, BICD2, WDR20, ALDH1L2, GNB5, MYNN, CSDE1, CAPRIN2, TTL, CDKN1A, BEND4, ENPP5, FAABTP, IKBIP, ANKRD13C, TMEM121B, PLXNA1, SCAMP2, ATP8B1, SOX5, AGFG2, WDFY2, JOSD1, TSC22D1, ZNF532,
GHITM, FOXO3, SOX4, LTAP1, POLR3G, TMEM50A, MYO1C, THBS1, MYO19, FBXL5, CIP2A, ERP29, MKRN1, LPCAT2, ZNF473, GRHL2, SPRYD3, CHRM3, PIP4K2A, STK4, TRIB1, BHLHE41, WDR1, UBQLN4, VPS13B,
ZBTB41, MYLK, SLC29A2, TMBIM6, HSD17B11, RLIM, CENPN, GAS7, ELOVL6, TMEM183A, DEK, REV3L, CHD2, SBNO1, CXCL8, NR4A3, TMEM167A, GINM1, RORA, B4GALT3, TMEM9, EGFR, SAMD10, LARP1B, ASAP1,
PEAK1, KIF1B, FAM120A, RNF150, GJA1, NAGK, RAB22A, PBRM1, TLL1, PON2, ZSWIM4, METTL3, CCDC137, RIT1, E2F1, USP28, ULK1, GATC, TMEM100, BACH1, TNFSF11, URGCP, GALNT3, VMA21, SOCS6,
MATCAP2, RAB12, HSPA4L, NUP43, UBA52, AP001273.2, TOMM70, FZD4, STK40, MFAP3L, EXOC4, ZFHX3, EIF4EBP2, PIP4P1, LIMA1, CEP350, PPP1R16B, PDGFB, KLHL20, CFL2, DCUN1D3, NF2, ZNF266, ALDH5A1, PIGS,
CABLES1, RSBN1L, RAB11FIP1, PPM1L, RCCD1, NR2F2, SASH1, MRPL24, PDCD2, JAK1, SKI, TTYH3, SLAIN2, ECT2, RABEP1, SHANK2, MID1, KDM5B, PDCD4, DTX3L, F2RL1, SOWAHC, CX3CL1, HYCC2, SLC2A3,
FXR1, STK17B, FNDC3B, USP12, CADM2, POLD3, EPHA4, OGA, PKD1, FHIP2B, SDC1, WDR37, REST, CCSAP, POGLUT3, SHCBP1, GINS4, EMC1, HIF1AN, CNIH1, F3, SLC6A11, VCP, CHML, AHRR,
VMA12, CLOCK, TMEM267, OTUD4, CAPZA1, ARHGAP12, GAN, IRF2, ATXN3, SNX5, NR2C2, CMPK1, ABHD12, THEM4, ITPR1, ANKIB1, SHTN1, MGA, MIOS, KIF13A, SRSF12, SFXN2, PLAGL2, INTS14, KCTD20,
RGS4, RAB14, SAP30BP, LRRC58, CCND1, AHCTF1, E2F3, MOSMO, ZNF696, MRPL43, HYCC1, TMEM25, SMCR8, SLC36A1, LPGAT1, ZNF799, EDEM1, TLCD4, MAP1B, CAPRIN1, MINDY2, ARHGAP35, PFKP, TET2, RHOF,
PUDP, H2AZ2, TRAPPC14, GAK, ZFX, JPT1, SENP1, N4BP1, ADCY2, PI4K2A, QDPR, MAP3K9, YWHAZ, RAD23B, LUZP1, SNX25, UBAP2L, NICN1, MMP14, MYB, SUCO, MYL12B, LRRC57, AP1S3, SAMD12,
AKAP9, REV1, YME1L1, CFLAR, ACTL6A, PRKAR2B, ZNF18, AKAP11, SAR1A, SIK1, ZNF236, MAPK1, METAP1, RDX, ITGB8, POLR3H, MEGF9, ABCG1, SAR1B, ARNT2, UBC, GATAD2B, SLC35D1, MARCHF8, FRS2,
TSKU, ZBTB7A, NIBAN1, AL135905.2, TBX3, ZNF714, HAUS5, MAP3K5, RTL6, CAPNS1, NIPA1, XRCC2, RSRC2, TTC9, CCP110, HK1, CDK2AP2, CUX2, ACBD3, SPATA2, AQP1, GALK2, SLC67A2, CDS1, GPR157,
BAMBI, KIT, BBIP1, UBE2W, TLE4, FEM1B, ZBTB5, INO80D, SCP2, REEP5, BTG3, RB1, QSER1, IQSEC2, ESRP1, ANK2, AHNAK, MKRN3, SH2B3, PRKAA1, ANKMY2, NUP58, UBR3, SNX12, PGP,
MAPKAPK2, NABP1, PPP1R21, CELSR2, OXR1, SEC22C, AL031708.1, TSEN2, VAMP3, PREX1, RNH1, CDH13, MTMR4, ZNF441, DLG3, CDCA8, SPTBN1, SYNJ2BP, PXK, TLCD3A, ZBTB47, SMAD7, FAM120C, AZIN1, MTERF4,
DYRK2, POGZ, KLHL12, MAK16, PURB, RBL1, MPZL1, CD109, SLC5A3, CARHSP1, POLQ, GAS1, TAOK2, TNFRSF21, CCND2, CHAF1A, BCL2L11, SLF2, IP6K1, SNX9, CCS, IRF2BP2, RBM12B, GDAP1, CLIP4,
CCDC3, KEAP1, FJX1, SOBP, HMGN3, NR1D2, DDHD1, FNDC3A, MKLN1, RAB5B, KIF1A, ZNF275, IRX4, BAG5, DCUN1D4, SNX8, WDTC1, SMARCC2, NR3C1, TWF1, PGAP6, RC3H2, SLC39A6, MORF4L1, ZBTB20,
CYB5R5, SERPINE1, SKIC8, IGF2BP1, DNM1L, SEMA7A, TMTC2, OSR2, SLC40A1, EDA2R, DAZAP2, C5orf24, ZBTB37, CD69, WDR26, GNG12, RAB31, TCEAL1, R3HDM1, XRCC6, RPL17-C18orf32, ZFP91, PARP1, ZNF587, LIN52,
IRF2BP1, CIPC, CEP164, DDX3Y, PRNP, IFNAR2, ARMC8, PPP6R3, HNRNPUL2-BSCL2, MBOAT2, RBBP6, ST13, MTHFR, CAMSAP2, RRP1B, GALNT4, FMNL2, BNIP3L, JRK, ARFGAP2, SEC23IP, PEX5L, CD320, FURIN, FBXO11,
DKK1, SRSF2, ABL2, SLC7A2, MFAP5, SNTB2, ZMYND11, PANK3, BSCL2, SOD2, CDC23, ATG12, KPNA2, TMEM109, SNRK, COG5, DDI2, TGFB1I1, ZNF800, MPDU1, HACD3, FKTN, EPHA7, SH3GLB1, ELK3,
PTPRG, ZNF417, CRIM1, ATP13A3, BHLHE40, TADA2B, EFCAB14, PXYLP1, EIF3B, LIF, RNF145, MTF1, MSTO1, TP53INP1, CAND1, ZNF320, FBH1, SOCS5, AP5B1, DGCR8, USP3, MRPL17, VCPKMT, H2BC3, UNK,
MMP3, USP53, SKIDA1, AAK1, ASAP2, ARHGEF3, CACUL1, RO60, DPP8, REEP3, MED12L, LYPD6, GPR107, ZNF468, ERGIC1, RSRP1, PPP6R2, FAM222B, RBBP7, CACNA2D1, EZH1, GPR158, KIAA1671, PANX1, UGCG,
BTN3A1, SYT13, EZR, F2R, ANO6, TBC1D9, DGKE, TSC22D2, RRN3, ARHGAP42, NPM1, RASAL2, MRPS25, DCAF7, DNAJC9, PHF6, CSGALNACT1, GPR12, BAHD1, CRYBG3, PPIG, EIF3M, STXBP1, ZNF280B, ATAD2,
GNB4, LSM14B, OXSR1, ABHD2, FNIP1, OLIG1, BTG1, TRIM6, SRPRB, ALKBH5, CEP170, DLG5, DDIAS, EIF2S1, SERTAD2, ZFPM2, BACE1, DDX5, HIPK2, UHMK1, TM2D2, CRAMP1, RUBCN, JAG2, NKX3-1,
CDKN2AIP, COX20, SLC35E1, TVP23B, RGP1, NFYA, NTN4, APP, CELF2, ZNF724, KLF11, DDX3X, RAB10, PDE4D, TSPYL2, IL1RAP, VEGFA, FOXN2, BIRC5, DIS3, DDOST, TCF4, TANC1, EPDR1, OTULIN,
SSH2, RPS6KA5, THSD4, GRHL1, FOXQ1, CAPN7, VLDLR, MBNL2, PDRG1, TMEM170B, GUCY1A1, GOLGA1, MBD2, HELZ2, ZNF383, FAM13B, NNT, SPTY2D1, ARL6IP1, BROX, MRI1, RORB, AL445685.3, TSPAN9, TNRC6C,
IGF2R, ZNRF3, CUX1, ARPP21, OGT, DUSP2, HPS5, SLC25A36, PPP1R8, PIKFYVE, CEP192, MRPL18, EXPH5, MYSM1, MCC, BMAL2, PAPOLA, M6PR, ARID4B, PALLD, GPBP1, CBX1, ENPP4, MCM7, RAB11FIP5,
ASH1L, NUAK1, NSD2, MSANTD4, LDLRAP1, TNFAIP1, IPO7, TUBB4A, SKA2, PEAR1, LMAN1, DDX6, ITGA11, MME, ATP6V1D, DUT, ZNF230, FAM8A1, HNRNPUL2, MRE11, MAP3K20, ATG2B, PPFIA1, RUFY2, GAB1,
MAP7, CEP97, SLC30A7, FEZ2, JAKMIP1, CAV1, SLK, GIMAP1-GIMAP5, JUNB, ZC3H11A, XRN1, RHOC, SYT16, CNOT7, PNPLA3, FAM169A, TBC1D2B, PGAP1, E2F7, HAPSTR1, VPS13C, TMEM9B, MED13L, UBE2F-SCLY, VPS13A,
SLC2A4, SRSF8, AP5S1, ZDHHC17, AHR, SOX12, AC104452.1, CLSTN1, UEVLD, BNC2, PHYHIPL, AP2B1, ZXDA, MCM3, ZNF202, PPP1R3B, KIF23, MLLT1, MYCN, TNPO1, CARNMT1, SFXN5, HEATR5A, HELLS, ZNF711,
ZNF2, SRSF6, SGMS1, ADRB1, SCLY, MCCC2, STX3, CDC42BPB, STX12, TRIM37, ANGEL2, SDC2, RNF6, FRYL, MAL2, PXDN, PBK, SYNM, CASP7, ZDHHC1, FBXO28, VDAC1, ATL3, LAMTOR5, SRRT,
TMEM87B, HIP1R, FYCO1, TSLIG2, ATF5, CMTM4, TRIOBP, TIGD5, MIGA1, EPHA2, G3BP2, OSTM1, ANKFY1, SUZ12, AZGP1, ZNF704, TMEM131L, GOLGB1, NDEL1, PTP4A1, SCARA5, SLAIN1, SPARC, ZBTB18, CDC25A,
IGF2, FRMPD4, FAM3C, CANX, NCAPD2, RAB8B, TPRG1L, SLC24A3, CHMP3, SLC50A1, CSNK1G1, TACC1, ANKRD9, LCLAT1, CEP120, U2SURP, ZNF217, EID2B, SCN1A, IRGQ, GIPC2, DENND5B, RAPGEF5, ZXDB, DUSP22,
PRRG4, MASTL, BNC1, HABP4, LYSMD3, GABARAP, MYCT1, CELF1, ARFGEF2, FAM3A, CTDSPL, ARL4A, MAP3K7, CIB2, TNS1, CHRM2, TMEM127, ARHGEF18, MPZL2, TXNDC12, ITPRIPL2, CCDC93, TMEM200C, TRAPPC4, E2F2,
PARD6B, RNF141, ZNF264, PRXL2A, BMP6, ZNF597, DCBLD2, STC1, PAFAH1B2, IPO9, BLCAP, TTLL11, NECAP1, SRSF1, RTN2, NXPE3, ATG16L1, MFF, ZMYM2, SACM1L, TRIM71, FANCM, IGF1R, CNOT6, RBAK,
SRFBP1, NRP2, FAM168B, GRIN2A, RNF128, CALD1, RSF1, CPD, GPR137B, MIER2, VANGL1, SEMA3C, FBXO31, LCORL, LARP1, RAN, ARHGAP31, SLC6A8, SLC25A12, XPNPEP3, PDLIM5, DSTYK, TRAPPC10, SEC16A, CRCP,
ERCC4, MAP4K4, PDGFRA, CSRNP3, ITGA4, FNBP1L, WDR82, GUCD1, CPOX, CDK6, NTM, CYBRD1, GTPBP10, VRK1, PRSS23, DCUN1D1, CCDC71L, TENT5C, UBXN7, PRRT3, GSE1, LIN7C, ACSL4, TGOLN2, CPNE1,
TLNRD1, VHL, GINS1, MAP3K14, SLC22A23, KIF11, KIF5A, EPAS1, C9orf40, ZFYVE9, PECAM1, SH3BGRL2, ZNF326, GATD1, RPRD2, THAP1, CSNK1A1, AL603832.3, GP2, UNC93B1, DORIP1, MSL1, BAZ1B, OCRL, PKNOX1,
TMEM64, PLPP3, TXNDC9, TFAP4, NFIA, H1-0, INHBB, NIN, SCD, MMP2, STK11, TASOR, NEO1, PPP1R26, SLC7A11, NCKAP5, MEF2A, ZNF697, DHX33, CDC42EP3, PIGA, PSMA4, FBXW11, CEP170B, GPATCH8,
SNPH, PURA, DCAF8, DHDDS, ACTR1B, SWI5, ITPKB, CERS6, ABCE1, UBN2, EMSY, KLF10, QKI, HMBOX1, RAB11A, STAT3, ZNF627, FOXJ2, MMD, TOB2, POGLUT1, USP32, ADPRHL1, RNF169, PTGFRN,
ZNF805, SRCIN1, RPS6KA2, VPS35, METTL4, GOLGA7, ITFG1, TMF1, DUS4L-BCAP29, MALT1, FBXL3, RTL8A, NREP, SIRT3, CHURC1, MAPK8, ZBTB6, GFAP, KDM1B, STK38, MED9, CREB3L2, LDLRAD3, GK5, ACADVL,
MAPK6, GOLGA3, KCNJ8, UNKL, MAT2A, TOM1L1, RRM2, DST, GPR180, CRYAB, ADARB1, ABCA5, FAM177A1, SETD5, AMPD2, PLEKHA3, ZSCAN29, DMRTA2, RPL13A, KMT2A, S1PR1, CMTM6, BRF1, YTHDF3, CDV3,
KIF3B, EFR3A, BCCIP, EPHB4, SRXN1, SEPTIN2, EPS8, UBXN2A, ASB6, ARL8B, ZNF622, CAMTA1, TRIM44, LRIG1, RORC, JCAD, PSMB2, AP1G1, BMPR2, ERCC6, OTX1, DEDD, ZNHIT6, QNG1, NBEA,
SCAMP5, RRAGD, SYAP1, POC1B-GALNT4, PSD, GALNT17, RBM25, ACBD5, PPP6C, CASP2, COPS8, MCL1, ZNF496, ZBTB34, EEIG2, CMKLR1, PALM, ITCH, LRP6, UBE2J1, SOS1, ASF1A, SLC45A4, SEPTIN9, SLC7A5,
NFIB, COQ7, KMT2C, ZDHHC9, ENDOD1, MBNL1, VASP, NFATC2IP, TRIR, KDM6B, RGL1, GPR176, RNF149, ARF3, ZCCHC24, TBC1D13, MYBL1, UBN1, PIGM, PTCH1, SEC23A, ATP11B, LPXN, C18orf32, FAM110C,
FOXJ3, PTPRT, RAB5C, ENTPD5, INHBE, TPPP, LONP2, NAV2, SAMD9L, CDCA7L, FGD4, YWHAQ, SPART, DHX40, BFAR, CENPQ, DDX56, GABRA1, RASD1, CDKN2B, SS18L1, UGT8, KLHL24, KDM5C, EIF5A2,
APMAP, CNNM3, ANKRD52, AKR7A2, MRPS16, ATXN1, PDPR, ARHGAP5, MTPAP, PFN2, RFX3, CDC50A, NRBP1, IFNAR1, PALM2AKAP2, RELL1, PTK2, IQSEC1, SIRPA, HMGA2, SPRED2, ZNF134, MVK, MRPL34, FAM117A,
FBLN1, TBC1D20, INTS6L, SLC16A14, RALGDS, ASB1, FOXA1, SGSM2, SYT1, ADGRL2, MAML3, LGR4, SUN1, S100A4, CALCOCO2, TBC1D2, VPS50, GPR137C, CR2, FBXO21, SMAD9, LETMD1, LDLR, XPR1, TAOK1,
TMEM43, WDR33, FGFR1, ANKRD54, CCDC14, SHOC2, PPP3CA, PRKACB, APH1A, MFN2, PHC3, PDZD11, NOL7, TCIM, USP16, LAPTM4A, ADORA2B, TUSC3, LGALSL, CDC40, GLUL, NUFIP2, LIMK1, LTV1, FOXF2,
RPS10-NUDT3, CSRNP1, RPL37, IRAK2, SH3BP5, DNAJA2, USF1, ZNF443, FAM199X, MAN1A1, ATG2A, FRMD6, ARHGEF17, KLF3, AKAP5, USP30, ANKRD17, ZKSCAN1, PLCB1, DENND11, LUZP2, UBTD2, FKBP9, MECP2, CHIC1,
PIK3C2A, CREBRF, CLIC4, LEFTY2, CROT, GUCY1A2, MIDN, FKBP14, SLC16A6, NAGPA, KIF16B, ZBTB43, WFS1, CRTC2, CTSB, TMCC1, PTAR1, SLC60A2, NAB1, ATE1, STARD7, TES, ZFYVE26, HBP1, NUP205,
SMOC1, PSME4, SIKE1, UNC5D, GOPC, ITGA2, CAMK2N2, UBE2K, CEP55, KLHL2, BCL11B, TNFRSF11B, ZHX2, YES1, ZNF367, EIF1AD, STX17, AREL1, DCTN4, DDX20, FEM1C, PDIK1L, GATA6, NCEH1, TXLNA,
SH3PXD2A, RBL2, ZNF180, ITPRID2, NPTX1, NAA50, GOSR1, DPYSL2, CEMIP2, ETV1, PTDSS1, NFAT5, KLHL21, RAB11FIP4, NCOA3, SMAD6, ST8SIA2, FAM13A, NNAT, TBL1X, SON, ANKRD50, TMX3, HADHB, TBCEL,
PRR14L, KMT2B, LRATD2, TNKS2, MED28, IPCEF1, DNAJB9, STMP1, ATP2B1, AC120057.2, MLLT6, SLC25A44, CREB5, LAMC1, DNAJC27, EREG, PBX3, GRK3, CHST3, AL121758.1, MAP4, IKZF2, FMR1, SLTM, DENND2C,
BCL6, PLXNA2, TVP23C, MOSPD2, CAPN15, BCL7A, ST3GAL1, HPGD, TNFSF10, RNMT, EFNB1, CLCC1, SRPX, TMEM181, CYP26B1, SMNDC1, ARHGAP18, TOPORS, ZNF746, LRPPRC, TMEM50B, TNFRSF10D, LAMP1, CRKL, FBXL18,
KAT6A, TRPS1, VDR, MFSD8, DEF8, PHF1, HIF1A, ATP2B4, SYNE2, PPP2R2A, FAM168A, BTBD1, HEY2, PTPN4, CMTM3, MYT1L, ERO1B, ASF1B, SCAMP1, DTWD2, GDNF, SOX11, PDK3, SLC6A6, AEBP2,
SAMD8, LAMP3, GLE1, MEX3D, RAB23, HOXB3, CDK2, SRGAP1, FCHO2, EGLN3, NCR3LG1, FAM219B, TMPPE, ORMDL3, MED14, KIF3C, MINK1, ADD1, USP46, CD44, RSL1D1, FAF2, PPARA, GNL3L, ERO1A,
RPA2, NECTIN1, PROSER3, ATMIN, POLE3, EPC2, CCSER2, EMG1, ZNF250, MIER3, AC067968.1, KRAS, JPT2, SP1, NPC2, PPP4R2, INO80, BCL2L2, GIT2, MXI1, MBNL3, NLGN2, PSMD9, TUSC2, VGLL3,
STX6, ARMH3, CPEB2, PHF14, SPOPL, BRMS1L, ABLIM1, TGFBR2, USP31, MKNK2, TFAP2C, WASF3, RAB35, FOXP1, MIGA2, STOM, PTEN, TUBB4B, RAI14, EIF2AK2, KBTBD2, MSMO1, RAPGEF2, EEF2K, MLXIP,
DYNLT3, GID4, GCC2, ZBTB33, CCDC47, TNRC18, MTARC1, PRKAR1A, SMYD2, SGK3, GOLM1, KLHL42, SLC46A3, ICMT, TMEM138, TRIM8, STK35, CAAP1, GID8, PSD3, LTBP2, ZKSCAN8, SLC22A5, PRPF40A, CYB5R3,
PRRX1, ZBTB4, SLC46A1, RASGEF1A, SPTLC2, URI1, MTDH, ZBTB21, HECTD2, COA5, POFUT1, RTN1, POLE4, STARD4, KLHL15, ABI2, FITM2, INTS6, CXCL6, SC5D, SYNJ2, KBTBD6, CBFB, HAUS8, RND3,
C2CD2, MAP3K1, FMNL3, IGDCC3, CHD9, MARCHF7, NBL1, HIVEP2, KMT2E, HTD2, C6orf120, MYO5C, FRMD4A, PRKCB, BAZ2A, GCNT4, MYO9A, ZNF317, DERL2, SNX11, HOXD8, MRPL19, YOD1, CSTB, CD46,
GMEB1, PPP1R9B, TMEM123, RBFOX1, TBC1D17, PLAG1, PAFAH1B1, TAGAP, DNAJC5, ADIPOR2, ARK2N, GRAMD1A, SERP1, TERF2IP, SIN3B, AEN, PTPN9, AC099811.2, KATNAL1, AL162417.1, SERINC1, NEDD4L, SMAD5, PGM2L1, SVIL,
ARID5B, CLDN12, DFFA, RPS6KA3, RELA, LIN7B, SLC35F5, MARCHF5, GLCE, ATP6V0A2, AKIRIN1, ALPP, UBE2Q2, GOLM2, NCOA7, WEE1, CAMK2N1, SUDS3, VEZT, ATRN, IRF1, NPTXR, FHIP2A, SFT2D1, GMFB,
RPN1, FICD, ZNF284, NR2C1, TET1, LARP4, TRIP10, HIPK3, TEX2, ARHGAP24, PRR15, SLC2A4RG, RAB3B, CERCAM, PKD2, ZNF512B, ZFYVE21, DCLRE1B, ZBTB38, TMEM47, TRIM22, AVL9, KIRREL1, RASL11B, CIT,
BCOR, ILF3, GNS, PAM, FOXRED2, TNFRSF19, LASP1, BRWD1, NPAS2, TIPARP, TNRC6B, SFT2D2, SLC6A15, DIDO1, PTPN3, PIAS2, TSG101, APPL1, ARL13B, ATP6V0E1, KCTD10, SEMA4B, MNT, MAB21L1, TIMM17A,
CHRNA2, USF2, SMOC2, BTBD7, CLUH, PSIP1, STAG1, AKAP1, MGAT4A, TRAM2, TMEM245, KPNA1, ATXN1L, SSU72, CCNJ, WAC, SYDE1, C1QTNF6, PKIA, ZRANB1, AC132217.2, YTHDF2, PHLPP2, RASSF2, ELAVL2,
SUMF2, COX7A2L, SLC4A7, SLC17A5, ZNF12, APPBP2, HMGB3, MAML2, NHSL3, MYCBP2, CALU, KIAA0513, RCAN1, ADAM19, SLC16A9, BARX2, WIPF2, NHLRC3, PDCD6-AHRR, NT5E, KMT5B, ARID4A, XPO7, CBX7, NEDD4,
RACGAP1, STC2, CASP8, MAPK9, DNASE2, RETREG3, ABRAXAS2, CUL1, ZNF385A, SLC7A1, CRY2, PNKD, GABPB1, DAD1, BECN1, ALCAM, PAWR, ITGB3, SPARCL1, TIMP3, CLCN6, USF3, MED17, NPHP3, TMOD3,
ORAI1, ZNF260, MOB1B, TMT1A, CNOT12, AKT1, PANK2, KIAA1191, PFKFB3, PTPA, TTPAL, PKN2, CCDC6, LNX2, MTPN, LRPAP1, IRF8, NXF1, GBF1, PPP2CB, PPP3R1, PAN3, ALDH1A3, ARMC5, RSPRY1,
NUDT3, PPP2CA, TNFRSF10B, CREBZF, SPATA7, SUSD6, MTCL2, ZNF148, MAPK7, RBM47, ZC3H14, MAST2, EIF4B, TOLLIP, MAT2B, SLC10A7, UBE2I, MDM4, ANKRD29, UBR5, SETD7, LIMD1, GBP3, CTSA, SYK,
KDM2A, USP6NL, ARL4C, AC073612.1, EIF4G2, MAP3K2, UQCRC1, IPO5, LEFTY1, RBSN, PCMTD1, ARPP19, IER3IP1, STYX, IMPDH1, P2RX4, GATAD1, MYH10, NUP62, CUL3, NPAT, ACADSB, PLSCR4, ZC3H12C, MAPRE3,
ADCY6, BEND7, RFK, LAMP2, RCAN3, NETO2, ABHD3

microRNA: hsa-miR-520c-3p
